# Mouse 232 L6 IT ENTl

Organism: Mus musculus
Source: Enrichr library Allen Brain Atlas 10x scRNA 2021
Set type: marker genes of a cell type
Resource: https://portal.brain-map.org/

Up-regulated or higher (12):
- Rps6ka2 (ribosomal protein S6 kinase A2)
- Wdr17 (WD repeat domain 17)
- Trim17 (tripartite motif-containing 17)
- Col23a1 (collagen, type XXIII, alpha 1)
- Fbxo21 (F-box protein 21)
- Nin (ninein)
- Etv6 (ets variant 6)
- Blcap (bladder cancer associated protein)
- Bace1 (beta-site APP cleaving enzyme 1)
- Sox11 (SRY (sex determining region Y)-box 11)
- Chst9 (carbohydrate sulfotransferase 9)
- Ror1 (receptor tyrosine kinase-like orphan receptor 1)

Down-regulated or lower (11):
- Tcf4 (transcription factor 4)
- Edil3 (EGF-like repeats and discoidin I-like domains 3)
- Nrxn3 (neurexin III)
- Cacna1a (calcium channel, voltage-dependent, P/Q type, alpha 1A subunit)
- Tspan5 (tetraspanin 5)
- Rsrp1 (arginine/serine rich protein 1)
- Lrp1b (low density lipoprotein-related protein 1B)
- Cttnbp2 (cortactin binding protein 2)
- Scn1a (sodium channel, voltage-gated, type I, alpha)
- Nefl (neurofilament, light polypeptide)
- Robo1 (roundabout guidance receptor 1)
